Organism: Caenorhabditis elegans
Source: WormEnrichr library Anatomic Associations WormBase 2018
Set type: genes associated with an anatomical structure

Genes (37):
ocr-4, nphp-4, pdfr-1, atat-2, C33A12.4, eat-20, trpa-1, unc-103, bbs-5, tub-1, eat-4, daf-7, sox-3, goa-1, tbb-4, arl-13, pcrg-1, unc-5, che-2, che-13, nphp-1, dyla-1, osm-5, tba-9, npr-1,
arl-6, clc-6, dhc-3, npr-2, dylt-2, mapk-15, osm-9, egl-43, jbts-14, tyra-3, dyrb-1, efhc-1

Set: OLQ(WBbt:0006848)
